Pachyptila salvini: curated Gene Ontology annotations
Source: UniProt-GOA
Evidence codes: ISS sequence or structural similarity

mitochondrial inner membrane (cellular component, GO:0005743)
- MT-CYB (Cytochrome b): located in, ISS
